GOBP_BONE_MINERALIZATION_INVOLVED_IN_BONE_MATURATION
Homo sapiens, MSigDB 2026.2.Hs, GO biological process

bone mineralization involved in bone maturation

Exact source: GO:0035630

Members (11):
ACTN3, BMP2, CCDC154, GREM1, IGF1, LEP, LTF, PHOSPHO1, PTH, RFLNA, RFLNB
